# Mirtazapine

Organism: Homo sapiens
Source: Enrichr library MAGMA Drugs and Diseases
Set type: genes mapped to variants associated with a trait
Resource: https://github.com/nybell/drugsets/tree/main/DATA/GENESETS

Genes (19):
- ADRA2A (adrenoceptor alpha 2A)
- ADRA2B (adrenoceptor alpha 2B)
- ADRA2C (adrenoceptor alpha 2C)
- CYP2B6 (cytochrome P450 family 2 subfamily B member 6)
- CYP2C19 (cytochrome P450 family 2 subfamily C member 19)
- CYP2C9 (cytochrome P450 family 2 subfamily C member 9)
- CYP2D6 (cytochrome P450 family 2 subfamily D member 6 (gene/pseudogene))
- CYP3A5 (cytochrome P450 family 3 subfamily A member 5)
- FKBP5 (FKBP prolyl isomerase 5)
- GAL (galanin and GMAP prepropeptide)
- HTR1A (5-hydroxytryptamine receptor 1A)
- HTR2A (5-hydroxytryptamine receptor 2A)
- HTR2C (5-hydroxytryptamine receptor 2C)
- HTR3A (5-hydroxytryptamine receptor 3A)
- LEP (leptin)
- RABEP1 (rabaptin, RAB GTPase binding effector protein 1)
- SH2B1 (SH2B adaptor protein 1)
- SLC2A4 (solute carrier family 2 member 4)
- TPH2 (tryptophan hydroxylase 2)
